# MKK6/MAP2K6

Organism: Homo sapiens
Source: PTMsigDB
Category: kinase substrate sites curated by PhosphoSitePlus

Substrates and sites (6):
- MAPK14 (mitogen-activated protein kinase 14): T180; Y182
- MAP2K6 (mitogen-activated protein kinase kinase 6): S207; Y219
- HSF4 (heat shock transcription factor 4): T471
- PAK6 (p21 (RAC1) activated kinase 6): Y566
- MAPK12 (mitogen-activated protein kinase 12): Y185; T183
- MAPK13 (mitogen-activated protein kinase 13): T180; Y182
